# SNUPN

Organism: Homo sapiens
Source: Harmonizome dataset Pathway Commons Protein-Protein Interactions
Set type: interacting protein
Association: protein-protein associations from low-throughput or high-throughput protein-protein interaction data
Measurement: association by data aggregation

snurportin 1. The nuclear import of the spliceosomal snRNPs U1, U2, U4 and U5, is dependent on the presence of a complex nuclear localization signal. The latter is composed of the 5'-2,2,7-terminal trimethylguanosine (m3G) cap structure of the U snRNA and the Sm core domain. The protein encoded by this gene interacts specifically with m3G-cap and functions as an snRNP-specific nuclear import receptor. Alternatively spliced transcript variants encoding the same protein have been identified for this gene. [provided by RefSeq, Jul 2008] (NCBI Entrez Gene Database, 10073)

Genes (564):
EIF4G2, RPS18, NUP88, NSF, HSP90B1, FANCI, API5, DPF2, EXOC4, PICALM, GTF3C4, INTS3, SMARCC1, CUL1, HNRNPF, CAPZA1, SRRM1, ZNF326, PSMC3, U2AF2, GULP1, PSMC1, SRSF7, ACTR2, RPL19,
BCAS2, BLM, NUP58, SMN2, UBC, CPNE3, DIDO1, PFKM, SEPTIN9, SNRNP40, EIF5B, PUF60, TUBG1, SRSF6, SNRPD3, SMARCE1, ACTR1A, CDC73, DMAP1, PUM2, TCP1, GATAD2B, UBA5, KDM1A, VPS33B,
NCOR2, SETX, CDC16, DDX17, ILK, RBM10, MSH2, MAP2K2, ARCN1, POLR2E, NUP214, RALY, EIF3H, RPL36, SHROOM3, EIF2S2, CHEK1, GTF2I, SHOC2, MORF4L1, RPL8, PHGDH, SF3B4, PLRG1, RPLP0,
SRRM2, DNAJC13, CDK9, HNRNPH1, TRAP1, SART1, UNC45A, PRPF19, PSMD13, CDK12, TBL1XR1, SMC3, AP3B1, FERMT1, SYMPK, SEC31B, PIK3R4, ILF3, PSMC6, RPS3, APBB1IP, SF3B1, AURKA, CDC23, DSP,
CPSF7, PRPF6, RPL4, RACGAP1, PRKAG1, RBM15, KIF21A, NUF2, XPO6, RNF2, DIAPH3, SRP19, SND1, COPG1, SF3B3, TPR, RPL31, RNF126, SNRPB, PAXIP1, TWF1, SCYL2, RAD50, COPG2, UCHL5,
HSPA12A, COPS5, HSPA8, SUGT1, ANXA7, RBBP7, POLR1C, CLP1, MLKL, PWP1, RBM14, RPS19, GCN1, DCTN2, RUVBL2, BCLAF1, ATRX, GATAD2A, NUCLEOLIN, VRK1, PBRM1, CCT6A, KIF27, NUP42, ARID1A,
CTNNA1, RFC4, EIF2S3, NUP155, MATR3, NUP210, PSMD3, TAOK1, NR2F2, PKP3, BZW2, ROCK2, KIF11, HNRNPD, SMC2, LRRC40, NUP85, TARDBP, DOCK2, PAFAH1B2, RAD18, EEFSEC, NUP50, DDX1, RPL7A,
GTF3C3, RFC5, AHNAK, RBM4, YBX3, EIF4A3, CNOT1, RBMX, IPO9, NUP35, EIF3L, MSH6, CDK3, ARHGEF1, WIZ, WDR33, CPSF2, ACIN1, PURA, ENAH, HIP1R, NONO, NUP188, GCNT3, CHD8,
TRIM28, CPSF1, SNW1, CKAP5, RPS6KA4, NDC80, CDKN2AIP, HDAC1, EXOSC6, COPB2, MAGED2, ARAP1, FEN1, PFKP, ACTB, HNRNPAB, DYNC1LI2, PNN, SRSF1, PARVB, HNRNPA3, BCL7C, SEC23B, PPP2R1A, TUBA3E,
KIFBP, MYO15B, KPNA1, NUP153, COPA, NUP98, BTBD8, GTF3C1, TUBB4B, RPL22, ARHGEF2, FUS, EXOC3, LIMS1, RBM17, PPP2R1B, HELLS, NUP54, DDX20, CPSF4, HSPA5, EPPK1, SMARCA2, INTS12, HNRNPA2B1,
GEMIN4, UBE2N, RTCB, PSMD1, PTBP1, CDC27, POLE, ORC2, HBS1L, TUBGCP3, TUBA4A, DDX23, SMC1A, COPB1, LUC7L2, SRSF11, MDN1, CTTN, TTK, DIAPH1, KIF4A, YTHDC2, ZNF638, HTATSF1, KHDRBS1,
IQGAP1, PCF11, CHD7, EXOC2, PARP4, RPL17, ENO2, TAF9, AURKB, EXOC5, ARFGEF2, ORC3, EEF1A1, PSMD2, HNRNPA1, POLR2A, THOC1, POM121, CSTF3, EIF2S1, NCAPG, MYH9, TUBB, RPS25, DDX46,
POLD1, DEPDC7, UBL4A, NUP160, HDAC2, EXOC7, RANBP2, SF3B2, PSMC4, EXOSC10, BZW1, RAN, PRPF8, EXOC1, RCOR1, NSUN5, WAPL, NUP133, ATR, NFIC, HSP90AA1, NUP93, CHD3, SUPV3L1, CCT8,
PSMC5, EIF3E, YY1, SPTBN1, HNRNPU, ACTL6A, BABAM1, CCNT1, UPF1, GSDME, MAP2K3, NOLC1, HNRNPK, LRWD1, THOC2, U2AF1, METTL13, GTPBP4, AQR, HNRNPR, CCT3, RBM45, FHOD1, KTI12, SYNCRIP,
KPNA2, DNM2, CPSF3, SMARCC2, DYNC1H1, COPS3, BUB1B, DDX21, OLA1, U2SURP, NUP43, EFTUD2, BUB1, HDLBP, HNRNPM, EIF4A1, INTS1, NIBAN2, PCBP2, NR2F6, ELAVL1, PELP1, CHERP, ETV6, DDX19B,
BUB3, SMARCB1, DHX9, SNRNP70, PLEC, DDX41, SQSTM1, LRRC47, CHD4, AP1B1, EHD4, PRKDC, XPO1, TUBGCP2, PPP1CA, SNRNP200, HSPB1, CSE1L, PABPC1, PSMD11, TSG101, HNRNPC, INTS13, PARVA, RING1,
SMARCAD1, NUDC, MAP2K7, DRG1, CCT2, FIP1L1, ADNP, TUFM, CCT4, CCT5, AFG2B, RPL3, AFG2A, RBBP5, BRD8, OXSR1, SPTAN1, SRP68, NCOR1, PRPF40A, UBE2M, MORF4L2, ARF4, NELFCD, RPL13,
UPF2, EBNA1BP2, PSMD12, POGZ, NBN, NUP62, CSK, PEX5, RAD21, XRN2, EIF3I, GNA14, SRSF3, STAG1, MBD3, XRCC6, KPNB1, ABCF1, SEH1L, DDX19A, TRUB1, MLH1, SFPQ, CCT7, PDCD6IP,
SEPTIN7, CHD1L, THRAP3, EHD1, SF3A1, RPS6KB2, DNAJA1, RIOK1, RPS14, SMC4, TOX4, KMT2D, RFC2, ARF5, TAF12, PABPN1, COPS6, DNM1L, USP39, SRP54, TMPO, HSP90AB1, IPO5, RPL12, LMNA,
WDR5, ANAPC1, UBE2Q1, EPS8L2, PAK1, BRIX1, MED4, DCTN1, DDX3X, SRP72, VIM, TIAL1, AAAS, NUP205, FYTTD1, SMCHD1, WDR18, HLTF, RPL23A, DDX5, MEX3B, NCAPH, SRSF5, SMARCD1, TUBB3,
CAPG, PSMC2, MVP, DDX42, SRSF2, MRE11, MAD1L1, TLN1, RBM39, RIF1, PLK1, ILF2, TNNT3, RANGAP1, USP48, VASP, BTAF1, CAND1, CDC5L, RFC3, RAE1, NR2C2, GSPT1, G3BP2, PAK4,
NACC1, DHX15, PKN2, NELFB, DBN1, SNRPB2, HSPD1, NIPBL, RUVBL1, DDX39B, CDK1, ETF1, KIF2C, LDLRAP1, GTF3C2, SF3A3, DOCK1, PDLIM7, TUBB1, EIF3G, TRIP12, MTA2, ATM, NUP37, ABCF3,
IK, TRIP13, FASN, NUP107, BAZ1A, HNRNPA0, SMARCA5, ANLN, CCNB1, DHX8, FUBP1, HIRA, NCAPD2, DDX39A

Link: http://www.ncbi.nlm.nih.gov/gene/10073
